Organism: Homo sapiens
Source: Enrichr library Azimuth 2023
Set type: marker genes of a cell type
Resource: https://azimuth.hubmapconsortium.org/

Genes (9):
- BPIFB1 (BPI fold containing family B member 1)
- CEACAM6 (CEA cell adhesion molecule 6)
- CP (ceruloplasmin)
- CXCL17 (C-X-C motif chemokine ligand 17)
- KRT7 (keratin 7)
- MUC1 (mucin 1, cell surface associated)
- PIGR (polymeric immunoglobulin receptor)
- TACSTD2 (tumor associated calcium signal transducer 2)
- WFDC2 (WAP four-disulfide core domain 2)

Gene set: Lung V2 (HLCA)-ann Level 3-Secretory
